PHC1P1 (Homo sapiens): relations recorded in curated interaction databases

PHC1P1 interacts with DDX39A (BioGRID) [PMID 32393512]; FXR1 (BioGRID) [PMID 21653829]; FXR2 (BioGRID) [PMID 21653829].